Organism: Homo sapiens
Source: ChEA3 tissue library, lung
Content: genes co-expressed with the factor in samples of this tissue

Co-expressed genes (300):
ZIK1P1, SLC10A1, CTD-3006G17.2, ZNF736P1Y, AC080002.1, DEFB133, RP11-97F8.1, RP11-585K6.2, RPS3P1, CTD-2623N2.3, AC027612.1, TRMT112P1, AC007387.2, RP11-113K21.1, RPL23AP17, HSPE1P2, SLC17A7, RP11-775L16.1, CTD-2542C24.2, AC007325.1, RPL29P12, RP5-882O7.1, SMCO1, XRCC6P1, RP11-298A10.1,
AC066692.3, RP11-738O11.13, CCL28, MS4A5, COX4I1P2, RPL23AP61, RP11-485M7.1, RPL23AP15, PTCHD3P2, CTD-2036J7.1, USP9YP3, RP11-114G11.3, CH17-333M13.1, RPL32P33, RP5-1174J21.1, AC073072.1, RMC1, GFRAL, MYL10, PMP2, MKRN2OS, LCE1A, OFD1P6Y, LAIR2, KLF2P1,
SLC22A24, ADAM1B, UNC119, ARHGDIG, IGKV1D-42, EVX2, TERB2, TERB1, AC073072.7, EEF1GP3, CACNG1, AC004967.7, MAP1LC3C, AL358852.1, AC131263.1, ARHGAP42P5, RPL21P106, RP11-544A12.5, RP3-369A17.2, RP11-744K17.8, RP11-1094M14.1, CDH18, KCNA7, PDILT, RP11-551L14.4,
RP11-466F5.6, PLA2G2D, RP11-289I10.2, RDM1, AL353662.1, RPS8P6, RP11-218F4.2, RP11-548B3.3, DGKB, CCDC62, RP11-156G14.6, RP11-307O1.1, STK33P1, RP11-32B5.1, ZNF157, BNIP3P28, AC087163.2, C19orf44, CFAP96, VSTM2B, RP11-365F18.3, GPR26, NECTIN4-AS1, RPL9P7, RPL23AP41,
CYP1A2, SPATA31A7, MGAT4EP, NR1I3, B3GALT1, RBM4, AC008280.1, PIWIL1, FNBP1P1, RP11-630I5.1, RP5-859M6.1, RPL23AP3, ZNF20, PAX4, PLEKHD1, UBAC1, KRT17P5, GRID1, MPST, HGFAC, OR7E46P, GOLGA6L1, MTND4P30, RP1-232L22__B.1, ARIH2OS,
HNRNPA1P4, ATP1A4, GOLGA8IP, ZNF716, RP11-339B9.1, CTD-3092A11.1, ART3, RGS9, TPO, AC073551.1, MCF2, RP11-606M12.1, FTLP10, TMEM105, KHDC1, RP13-580B18.1, MT2P1, CYP4F30P, DPM3, AC009967.3, TAS2R13, RP11-760D2.13, TTYH2, CTD-2547L16.3, PPIL3,
GUSBP5, ATG14, MCRIP2P1, TEX101, MDS2, PNLIPRP1, KCNH6, UBE2Q2P2, IGHVII-28-2, SLC23A3, ZKSCAN7, RARRES2P1, C2orf81, C1orf167, AC008759.1, SLC12A3, CDCA7, CTB-167G5.6, LRRC3, FAM78B, GUSBP3, AC016712.1, NANOGP1, LRRC34, GOLGA8Q,
AL596220.1, FGF22, TPM4P1, ZBTB3, IGHVII-23-1, HSFY1, ASMT, RP11-20O24.1, RPL23AP78, GFOD2, SYNPR, SLC36A2, WNK4, MTND1P10, PCDHA9, PPP5D1P, MTND2P12, RP1-140K8.2, RPL23AP43, CNPY1, RP11-44D5.1, ZNF461, RP11-231P20.2, RP1-283E3.4, MYOM3,
KRT42P, FADS6, TMCO2, CABP1, TCTN2, LEP, CAPZB, CCNB3P1, AC063976.7, ZNF326, CTCF, RP13-198D9.4, ETF1P2, ANAPC15, DMC1, ZNF366, CRACR2A, CLDND1, ZSCAN22, HSPD1P6, MIOX, OPRD1, LY6G5B, LRRC57, RP11-567M21.3,
RPL21P111, ABCC10, CENPM, ZNF639, PRR23C, CFAP107, NDE1P2, CAGE1, NANOGNB, HSCB, WHAMM, PDZD7, CTD-2521M24.13, ZNF208, CATSPERG, ATXN2, AC013474.4, MRLN, AC025335.1, DNAJC18, AC004824.1, AC004824.2, RPL21P17, RP11-231P20.6, MXI1,
TENT4B, CA5A, BEAN1, RP11-215A21.2, MARCHF3, ZNF554, RAB42, RFTN2, TMEM145, VMAC, IDO2, ZNF558, FAM178B, GALNTL5, ZNF615, SERPINA10, RPL31P49, RPL17P22, RP5-1028K7.3, RP11-10G12.1, GRK4, HCAR1, ZNF557, PARD6G, MED28P7,
CH17-60O17.11, IGHVII-44-2D, ZBTB8A, MRPS17P1, PTPN2, C17orf75, RP11-111M22.2, ZNF576, CTD-2290C23.1, ZNF71, PAAF1, ARID3B, EIF3EP2, TSPYL3, ZNF674, RP11-382D8.5, ZNF16, CCNT1, RPL21P135, CCDC81, CDH12, PCDHB11, ZNF724, CHST6, AC009245.3

Transcription factor: NOTO (notochord homeobox)
